SDHB
Homo sapiens, miEAA, NPInter mature

microRNAs (34):
hsa-miR-106a-3p, hsa-miR-10a-3p, hsa-miR-10b-3p, hsa-miR-125b-5p, hsa-miR-130a-3p, hsa-miR-130b-3p, hsa-miR-136-3p, hsa-miR-149-3p, hsa-miR-200b-5p, hsa-miR-217-5p, hsa-miR-22-3p, hsa-miR-25-3p, hsa-miR-301a-3p, hsa-miR-301b-3p, hsa-miR-3064-3p, hsa-miR-320b, hsa-miR-320c, hsa-miR-320d, hsa-miR-326, hsa-miR-330-3p, hsa-miR-363-5p, hsa-miR-3666, hsa-miR-371a-3p, hsa-miR-374b-3p, hsa-miR-4261,
hsa-miR-4295, hsa-miR-4429, hsa-miR-454-3p, hsa-miR-532-3p, hsa-miR-6504-3p, hsa-miR-760, hsa-miR-92a-1-5p, hsa-miR-92b-3p, hsa-miR-96-3p
